# Gram negative septicemia

Organism: Homo sapiens
Source: Enrichr library PheWeb 2019
Set type: genes mapped to variants associated with a trait
Resource: http://pheweb.sph.umich.edu/

Genes (17):
- CSMD1 (CUB and Sushi multiple domains 1)
- DOCK3 (dedicator of cytokinesis 3)
- FBXO40 (F-box protein 40)
- FRMD3 (FERM domain containing 3)
- KCNJ6 (potassium inwardly rectifying channel subfamily J member 6)
- L3MBTL3 (L3MBTL histone methyl-lysine binding protein 3)
- LINC01644 (long independently transcribed non-coding RNA 1644)
- LRRTM4 (leucine rich repeat transmembrane neuronal 4)
- MAMLD1 (mastermind like domain containing 1)
- PBX3 (PBX homeobox 3)
- PIK3C3 (phosphatidylinositol 3-kinase catalytic subunit type 3)
- PRKG1 (protein kinase cGMP-dependent 1)
- QKI (QKI, KH domain containing RNA binding)
- RAD54L2 (RAD54 like 2)
- SIDT1 (SID1 transmembrane family member 1)
- SLC2A14 (solute carrier family 2 member 14)
- SMARCA2 (SWI/SNF related BAF chromatin remodeling complex subunit ATPase 2)
